MP_ABNORMAL_SERTOLI_CELL_BARRIER_MORPHOLOGY
Mus musculus, MSigDB 2026.2.Mm, Mammalian Phenotype Ontology

any structural anomaly of the physical barrier found between adjacent Sertoli cells within the seminiferous tubules; the sertoli cell barrier consists of several types of cellular junctions including tight junctions, gap junctions and adhesion junctions, and divides the seminiferous tubules into the basal and apical (adluminal) compartments

Exact source: MP:0020355

Members (7):
Bcl2l2, Bsg, Cldn11, Mex3b, Nf1, Orai1, Sgms1
